GO term: cell-cell adhesion mediated by cadherin
Species: Xenopus laevis
Database: Gene Ontology annotations
Description: The attachment of one cell to another cell via a cadherin, transmembrane proteins having repeating extracellular calcium ion binding domains.
Identifier: GO:0044331
Parent terms: is a cell-cell adhesion
Aspect: biological process
Evidence codes: ISS sequence or structural similarity

Genes annotated directly (1):
- cdh2.L (cadherin 2 L homeolog): acts upstream of or within, ISS
